# diabetic

Organism: Homo sapiens
Source: Harmonizome dataset GeneRIF Biological Term Annotations
Set type: biological term
Association: gene-biological term associations from literature-supported statements describing functions of genes
Measurement: association by literature curation

Genes (703):
A2M, ABCA1, ABCB1, ABCB4, ABCC1, ABCC11, ABCC8, ABCG1, ABCG2, ABCG5, ABCG8, ACACB, ACE, ACE2, ACLY, ACP1, ACTA1, ACTG2, ACTN4, ADAM10, ADAMTS13, ADIPOQ, ADIPOR1, ADIPQTL3, ADM,
ADRB1, AGER, AGK, AGT, AGTR1, AGTR2, AHSG, AIF1, AIRE, AKR1B1, AKR1B10, AKT1, ALB, ALDH2, ALOX12, ALOX15, ALOX5, ALOX5AP, ALPL, ANG, ANGPT1, ANGPT2, ANGPTL2, ANGPTL4, ANKRD1,
ANKS1B, ANO1, ANXA5, ANXA6, AOC3, APLN, APLNR, APOA1, APOA4, APOA5, APOB, APOC3, APOE, APOH, APOL1, APPL1, AQP2, AQP5, ARB2A, AS3MT, ATF3, ATM, ATP1A1, ATP1A2, ATP2A2,
ATP2B4, ATP6AP2, B4GALT2, BAX, BCHE, BCL2, BDKRB2, BDNF, BGLAP, BGN, BMP4, BMP7, BRSK2, BTC, C1QTNF1, CA1, CA2, CA6, CALCA, CALD1, CAPN10, CARTPT, CASP1, CASP12, CASP14,
CASP3, CASQ1, CAT, CCKAR, CCL2, CCL5, CCN1, CCN2, CCND3, CCR5, CD14, CD1D, CD200, CD274, CD2AP, CD36, CD40, CD40LG, CD55, CD59, CD74, CD86, CDH1, CDH5, CDK16,
CDKAL1, CDKN1B, CDKN1C, CDKN2A, CDKN2B, CETP, CFB, CFH, CFTR, CHI3L1, CHN2, CLDN1, CLU, CMA1, CNDP1, CNDP2, CNR1, CNSN, COL18A1, COL6A3, CORT, CP, CPB2, CPT1A, CPVL,
CRLS1, CRP, CRYAA, CRYM, CSF1, CSF3, CST3, CTLA4, CTSD, CTSF, CTSL, CXCL1, CXCL10, CXCL12, CXCL16, CXCL5, CXCL8, CXCL9, CXCR4, CYBA, CYBB, CYP11B2, CYP2C19, CYP2C8, CYP2J2,
CYP3A4, DCN, DDAH1, DDOST, DEFA1, DEFA3, DEFB4A, DEFT1P2, DGKD, DKK1, DPP4, E2F1, EDN1, EFNB2, ELANE, ELMO1, ENG, ENO2, ENPP1, ENPP2, EPHX2, EPO, EPOR, ERBB4, ERRFI1,
ETS1, F13A1, F2, F2RL3, F3, F5, F7, FAAH, FABP1, FABP2, FABP3, FABP4, FAS, FAT1, FCGR3A, FCN3, FDPS, FGA, FGB, FGF19, FGF2, FGF21, FGF23, FGF7, FGG,
FLT1, FN1, FN3K, FN3KRP, FNDC5, FOS, FOXO1, FOXP3, FRMD3, FTO, G0S2, G6PC2, G6PD, GAD1, GAD2, GAP43, GAPDH, GAST, GCG, GCK, GDF15, GDNF, GFPT1, GGT1, GH1,
GH2, GHRL, GIP, GIPR, GJA1, GJA4, GLO1, GLUL, GNB3, GOLGA3, GOT1, GP1BA, GP6, GPT, GPX1, GPX4, GRAP, GREM1, GRK2, GSK3B, GSTM1, GSTP1, GSTT1, HAMP, HBA1,
HDLC3, HES1, HEXA, HEXB, HFE, HGF, HIF1A, HLA-A, HLA-B, HLA-DQA1, HLA-DQB1, HLA-DRB1, HLA-DRB4, HLA-G, HMGA2, HMGB1, HMGCR, HMGN3, HMOX1, HNF1A, HNF1B, HNF4A, HOXD3, HP, HPSE,
HPX, HSPA1A, HSPA4, HSPB1, HSPB2, HSPD1, HTR1B, IAPP, ICAM1, IFIH1, IFNG, IGF1, IGF1R, IGF2, IGFBP1, IGFBP3, IL10, IL15, IL17A, IL18, IL1B, IL1RN, IL23A, IL2RA, IL33,
IL4, IL5RA, IL6, IL6R, IL7, INHBA, INPPL1, INS, INSR, IRS1, IRS2, ITGA11, ITGA2, ITGAM, ITGB3, ITGB6, JAG1, JAK1, JAK2, JAK3, JUN, KCNH2, KCNJ11, KCNN4, KCNQ1,
KDR, KEAP1, KHK, KIRREL1, KIT, KITLG, KL, KLF2, KLF6, KLK1, LCN2, LDLR, LEP, LEPQTL1, LEPR, LGALS3, LIF, LIPC, LIPG, LMNA, LPA, LPL, LRP5, LRP6, LRRC7,
LTA, LTA4H, LTC4S, LTF, MAFA, MAPK1, MAPK14, MAPK3, MAPK8, MAPT, MBL2, MBTPS1, MCAM, MCF2L2, MDK, MFGE8, MFN2, MGP, MIF, MIP, MIR126, MIR135A1, MIR135A2, MIR146A, MIR155,
MIR191, MIR192, MIR195, MIR200C, MIR21, MIR210, MIR221, MIR222, MIR27B, MIR342, MIR377, MIR451A, MIR503, MIR510, MKI67, MLXIPL, MME, MMP1, MMP10, MMP12, MMP14, MMP2, MMP3, MMP7, MMP8,
MMP9, MPO, MSRB1, MT2A, MTHFD1, MTHFR, MTHFS, MTOR, MYH9, MYO9B, NAMPT, NCALD, NCF1, NEUROD1, NFE2L2, NFKB1, NGFR, NLRP3, NMB, NOD1, NOD2, NOS1, NOS1AP, NOS2, NOS3,
NOTCH1, NOTCH3, NOX1, NOX3, NOX4, NPC1L1, NPHS1, NPHS2, NPNT, NPPA, NPPB, NPR2, NPR3, NPY, NQO1, NR1H3, NRF1, NRIP1, NRP1, NRP2, NSA2, NUCB2, OAS1, OGG1, OGT,
OLR1, OPRM1, ORM1, P2RX7, P2RY12, PAPPA, PARP1, PAX3, PAX4, PCNA, PCSK9, PDCD1, PDGFA, PDGFB, PDIA2, PDX1, PEPD, PF4, PGC, PGF, PIM1, PLA2G7, PLAT, PLEKHH2, PLG,
PLIN1, PLTP, PLXDC1, PML, PNPLA2, PODXL, POLG, PON1, PON2, POSTN, PPARA, PPARD, PPARG, PPARGC1A, PPY, PRKAB1, PRKAG2, PRKCA, PRKCB, PRKCD, PRKCSH, PRL, PROC, PROM1, PROZ,
PRSS1, PRSS2, PSMB8, PSMD9, PTAFR, PTEN, PTGER3, PTGS2, PTH, PTH1R, PTHLH, PTPN22, PTX3, PVT1, RAP1B, RARRES2, RB1, RBP3, RBP4, RELA, REN, RETN, RHOA, ROBO1, ROBO4,
ROCK1, ROCK2, RPTOR, RXRG, S100A12, S100A4, S100A8, S100A9, S1PR1, S1PR3, SATB1, SCAF4, SCARB1, SCD, SCG2, SDC2, SELE, SELL, SELP, SEMG1, SERPINA12, SERPINB2, SERPINB3, SERPINE1, SERPINF1,
SERPINF2, SETD7, SGK1, SH2B1, SH3GL2, SHBG, SHH, SIRT1, SLC12A3, SLC22A1, SLC22A2, SLC22A3, SLC25A4, SLC25A46, SLC2A1, SLC2A12, SLC2A2, SLC2A4, SLC2A5, SLC2A9, SLC30A8, SLC5A2, SLC6A6, SLC9C1, SLIT2,
SMAD1, SMR3A, SNAI1, SOCS3, SOD1, SOD2, SOD3, SORD, SORL1, SOX2, SP1, SPARC, SPINK1, SPON2, SPP1, SREBF1, SST, SSTR1, SSTR2, SSTR3, SSTR4, SSTR5, STAT1, STAT3, STAT5B,
STK11, STK25, SULF2, SUMO4, SUV39H1, SUV39H2, SYNPO, TBC1D4, TCF7L2, TEK, TF, TFPI, TGFB1, TGFB2, TGFB3, TGFBI, TGFBR1, TGFBR2, THBD, THBS1, THBS2, THG1L, THRAP3, TIMP1, TIMP2,
TIMP3, TIMP4, TKT, TKTL1, TLR2, TLR4, TMSB4X, TNC, TNF, TNFAIP3, TNFAIP8, TNFRSF11B, TNFRSF1A, TNFRSF1B, TNFSF10, TNFSF11, TNFSF12, TNNI3, TNNT1, TP53, TPO, TRIB3, TRPC1, TRPV1, TRPV4,
TSC22D1, TTR, TUBA1A, TWNK, TXN, UBE2I, UCN, UCP1, UCP2, UCP3, UMOD, USF2, UTS2, VASH1, VCAM1, VDR, VEGFA, VEGFB, VGF, VNN1, VWF, WFS1, WT1, WTAP, XRCC1,
XYLT1, XYLT2, YWHAQ
